Disease: pulmonary neuroendocrine tumor
Species: Mus musculus
Database: Alliance of Genome Resources disease annotations
Identifier: DOID:5410
Parent terms: is a lung cancer
Evidence codes: IEA electronic annotation

Associated genes (3):
- Rnaset2a (ribonuclease T2A): marker via orthology, IEA based on RNASET2 (Hsa)
- Rnaset2b (ribonuclease T2B): marker via orthology, IEA based on RNASET2 (Hsa)
- Srsf2 (serine and arginine-rich splicing factor 2): marker via orthology, IEA based on SRSF2 (Hsa)
